Disease: cystinuria
Species: Danio rerio
Database: Alliance of Genome Resources disease annotations
Description: An amino acid metabolic disorder that involves the formation of cystine stones in the kidneys, ureter, and bladder.
Identifier: DOID:9266
Synonyms: CSNU; CSNU1; CSNU3; cystinurias; SLC3A1-RELATED CONDITION
Parent terms: is a urolithiasis; is a ureteral disease; is a bladder disease; is a Renal Aminoacidurias; is a amino acid metabolic disorder
Child terms with annotated genes: hypotonia-cystinuria syndrome (1)
Evidence codes: IEA electronic annotation

Associated genes (2):
- slc7a9 (solute carrier family 7 member 9): implicated via orthology, IEA based on SLC7A9 (Hsa), Slc7a9 (Mmu)
- slc3a1 (solute carrier family 3 member 1): implicated via orthology, IEA based on SLC3A1 (Hsa); IEA based on SLC3A1 (Hsa), Slc3a1 (Mmu)

Further genes annotated to more specific terms (1):
- camkmt (calmodulin-lysine N-methyltransferase)
